Gene list: tachycardia
Species: Homo sapiens
Database: Harmonizome dataset GeneRIF Biological Term Annotations
Description: A rapid heartrate that exceeds the range of the normal resting heartrate for age. (Human Phenotype Ontology, HP_0001649)
Set type: biological term
Association: gene-biological term associations from literature-supported statements describing functions of genes
Measurement: association by literature curation

Genes (30):
- LMNA (lamin A/C)
- NPPC (natriuretic peptide C)
- NOS3 (nitric oxide synthase 3)
- HSPB6 (heat shock protein family B (small) member 6)
- KCNJ2 (potassium inwardly rectifying channel subfamily J member 2)
- CACNB2 (calcium voltage-gated channel auxiliary subunit beta 2)
- CALM1 (calmodulin 1)
- NUCB2 (nucleobindin 2)
- RYR2 (ryanodine receptor 2)
- ADRB1 (adrenoceptor beta 1)
- ACE (angiotensin I converting enzyme)
- SLC30A1 (solute carrier family 30 member 1)
- SCN5A (sodium voltage-gated channel alpha subunit 5)
- HSPB7 (heat shock protein family B (small) member 7)
- SLC6A2 (solute carrier family 6 member 2)
- SPP1 (secreted phosphoprotein 1)
- LGALS3 (galectin 3)
- TRDN (triadin)
- NOS1 (nitric oxide synthase 1)
- COL1A1 (collagen type I alpha 1 chain)
- CASQ2 (calsequestrin 2)
- AGT (angiotensinogen)
- HSPB8 (heat shock protein family B (small) member 8)
- HSPB1 (heat shock protein family B (small) member 1)
- AGTR1 (angiotensin II receptor type 1)
- REN (renin)
- TNNI3 (troponin I3, cardiac type)
- DSP (desmoplakin)
- ADRB2 (adrenoceptor beta 2)
- ACE2 (angiotensin converting enzyme 2)
